Oryctolagus cuniculus: curated Gene Ontology annotations (part 1 of 15)
Source: UniProt-GOA
Evidence codes: EXP inferred from experiment; IC inferred by curator; IDA direct assay; IMP mutant phenotype; IPI physical interaction; ISS sequence or structural similarity; NAS non-traceable author statement; ND no data; TAS traceable author statement

ATPase complex (cellular component, GO:1904949)
- PTPA (Serine/threonine-protein phosphatase 2A activator): part of, ISS

BAT3 complex (cellular component, GO:0071818)
- UBL4A (Ubiquitin-like protein 4A): part of, ISS

BAX complex (cellular component, GO:0097144)
- BAX (Apoptosis regulator BAX): part of, ISS

BLOC-1 complex (cellular component, GO:0031083)
- SNAP25 (Synaptosomal-associated protein 25): colocalizes with, ISS

BRISC complex (cellular component, GO:0070552)
- SHMT2 (Serine hydroxymethyltransferase, mitochondrial): part of, ISS

Bcl-2 family protein complex (cellular component, GO:0097136)
- BAX: part of, ISS

COPI-coated vesicle (cellular component, GO:0030137)
- TMED10 (Transmembrane emp24 domain-containing protein 10): located in, IDA PMID:8947548

Cajal body (cellular component, GO:0015030)
- AK6 (Adenylate kinase isoenzyme 6): located in, ISS

Cul5-RING ubiquitin ligase complex (cellular component, GO:0031466)
- CUL5 (Cullin-5): part of, ISS

FAR/SIP/STRIPAK complex (cellular component, GO:0090443)
- PPP2CB (Serine/threonine-protein phosphatase 2A catalytic subunit beta isoform): part of, ISS
- CTTNBP2 (Cortactin-binding protein 2): part of, ISS
- SLMAP (Sarcolemmal membrane-associated protein): part of, ISS

Fc-gamma receptor III complex (cellular component, GO:0033001)
- CD247 (T-cell surface glycoprotein CD3 zeta chain): part of, ISS

GAIT complex (cellular component, GO:0097452)
- GAPDH (Glyceraldehyde-3-phosphate dehydrogenase): part of, ISS

Golgi apparatus (cellular component, GO:0005794)
- TMBIM1 (Transmembrane BAX inhibitor motif containing 1): located in, ISS
- PROC (Vitamin K-dependent protein C): located in, ISS
- ARL1 (ADP-ribosylation factor-like protein 1): located in, ISS
- NXPE1 (NXPE family member 1): located in, ISS
- MYOC (Myocilin): located in, ISS
- SORL1 (Sortilin-related receptor): located in, ISS
- CD14 (Monocyte differentiation antigen CD14): located in, ISS
- PRNP (Major prion protein): located in, ISS
- PRKCE (Protein kinase C epsilon type): colocalizes with, ISS
- CALU (Calumenin): located in, ISS
- LDLR (Low-density lipoprotein receptor): located in, ISS
- AKAP9 (A-kinase anchor protein 9): located in, ISS
- CLCN3 (H(+)/Cl(-) exchange transporter 3): located in, ISS

Golgi medial cisterna (cellular component, GO:0005797)
- MGAT1 (Alpha-1,3-mannosyl-glycoprotein 2-beta-N-acetylglucosaminyltransferase): located in, IDA PMID:1447191

Golgi membrane (cellular component, GO:0000139)
- TMED10: located in, ISS
- OSBP (Oxysterol-binding protein 1): located in, ISS
- PLA2G4A (Cytosolic phospholipase A2): located in, ISS
- RAB2A (Ras-related protein Rab-2A): located in, ISS
- ROCK1 (Rho-associated protein kinase 1): located in, ISS
- SORL1: located in, ISS
- MGAT1: located in, ISS
- CLCN5 (H(+)/Cl(-) exchange transporter 5): located in, ISS
- RAB11A (Ras-related protein Rab-11A): located in, ISS
- GABARAP (Gamma-aminobutyric acid receptor-associated protein): located in, ISS
- GRM6 (Metabotropic glutamate receptor 6): located in, ISS

Golgi stack (cellular component, GO:0005795)
- AKAP9: located in, ISS

Golgi-associated vesicle (cellular component, GO:0005798)
- APP (Amyloid-beta precursor protein): located in, ISS

H zone (cellular component, GO:0031673)
- ATP2A1 (Sarcoplasmic/endoplasmic reticulum calcium ATPase 1): located in, ISS

HCN channel complex (cellular component, GO:0098855)
- HCN1 (Potassium/sodium hyperpolarization-activated cyclic nucleotide-gated channel 1): part of, ISS

HULC complex (cellular component, GO:0033503)
- UBE2B (Ubiquitin-conjugating enzyme E2 B): part of, ISS

I band (cellular component, GO:0031674)
- ATP2A1: located in, ISS

INTAC complex (cellular component, GO:0160232)
- PPP2CA (Serine/threonine-protein phosphatase 2A catalytic subunit alpha isoform): part of, ISS

L-type voltage-gated calcium channel complex (cellular component, GO:1990454)
- CACNA2D1 (Voltage-dependent calcium channel subunit alpha-2/delta-1): part of, IDA PMID:21127204; part of, IDA PMID:25667046; part of, IDA PMID:21383000
- CACNA1S (Voltage-dependent L-type calcium channel subunit alpha-1S): part of, IDA PMID:27621462; part of, IDA PMID:15201141; part of, IDA PMID:25667046
- CACNB2 (Voltage-dependent L-type calcium channel subunit beta-2): part of, ISS
- CACNG1 (Voltage-dependent calcium channel gamma-1 subunit): part of, IDA PMID:27580036; part of, IDA PMID:25667046; part of, IMP PMID:12409298
- CACNA1C (Voltage-dependent L-type calcium channel subunit alpha-1C): part of, IDA PMID:29363593; part of, IMP PMID:21127204; part of, IDA PMID:25527503
- CACNB1 (Voltage-dependent L-type calcium channel subunit beta-1): part of, IDA PMID:25667046; part of, IPI PMID:27580036
- CACNB3 (Voltage-dependent L-type calcium channel subunit beta-3): part of, ISS

NADPH oxidase complex (cellular component, GO:0043020)
- CYBA (Cytochrome b-245 light chain): part of, ISS

P-body (cellular component, GO:0000932)
- EIF4E (Eukaryotic translation initiation factor 4E): located in, ISS

PTW/PP1 phosphatase complex (cellular component, GO:0072357)
- PPP1CB (Serine/threonine-protein phosphatase PP1-beta catalytic subunit): part of, ISS
- PPP1CA (Serine/threonine-protein phosphatase PP1-alpha catalytic subunit): part of, ISS

PcG protein complex (cellular component, GO:0031519)
- CSNK2A1 (Casein kinase II subunit alpha): colocalizes with, ISS
- CSNK2B (Casein kinase II subunit beta): colocalizes with, ISS

RISC complex (cellular component, GO:0016442)
- AGO2 (Protein argonaute-2): part of, ISS

RISC-loading complex (cellular component, GO:0070578)
- AGO2: part of, ISS

SNARE complex (cellular component, GO:0031201)
- SNAP25: part of, ISS

T cell receptor complex (cellular component, GO:0042101)
- ALCAM (CD166 antigen): colocalizes with, ISS

T-tubule (cellular component, GO:0030315)
- CACNA2D1: located in, IDA PMID:25667046
- CACNA1S: located in, IDA PMID:25667046
- FXYD1 (Phospholemman): located in, ISS
- CACNG1: located in, IDA PMID:25667046
- CACNA1C: located in, IDA PMID:29363593
- CAPN3 (Calpain-3): located in, ISS
- KCND2 (A-type voltage-gated potassium channel KCND2): located in, ISS
- CACNB1: located in, IDA PMID:25667046
- KCNJ2 (Inward rectifier potassium channel 2): located in, ISS

U2-type post-mRNA release spliceosomal complex (cellular component, GO:0071008)
- TFIP11 (Tuftelin-interacting protein 11): part of, ISS

Z disc (cellular component, GO:0030018)
- NEBL (SH3 domain-containing protein): located in, ISS
- CAPN3: located in, ISS

acrosomal membrane (cellular component, GO:0002080)
- G1TDN2 (Tektin): located in, ISS

acrosomal vesicle (cellular component, GO:0001669)
- SCNN1A (Epithelial sodium channel subunit alpha): located in, ISS
- CXADR (Coxsackievirus and adenovirus receptor homolog): located in, ISS

actin cytoskeleton (cellular component, GO:0015629)
- TPM1 (Tropomyosin alpha-1 chain): located in, ISS
- ACTB (Actin, cytoplasmic 1): located in, ISS
- EZR (Ezrin): located in, ISS
- IQGAP1 (Ras GTPase-activating-like protein IQGAP1): colocalizes with, ISS (part of neuron)
- TPM2 (Tropomyosin beta chain): located in, ISS

actin filament (cellular component, GO:0005884)
- AIF1 (Allograft inflammatory factor 1): colocalizes with, ISS
- ACTA1 (Actin, alpha skeletal muscle): located in, IDA PMID:16179973; located in, IMP PMID:25771144; located in, ISS
- TPM1: located in, IMP PMID:25771144
- EZR: located in, ISS

actin filament bundle (cellular component, GO:0032432)
- ACTA1: located in, IDA PMID:15640140

adherens junction (cellular component, GO:0005912)
- PTPRM (protein-tyrosine-phosphatase): located in, ISS
- AHI1 (Jouberin): located in, ISS
- CXADR: located in, ISS

alphav-beta3 integrin-IGF-1-IGF1R complex (cellular component, GO:0035867)
- IGF1 (Insulin-like growth factor 1): part of, ISS

alveolar lamellar body (cellular component, GO:0097208)
- G1SQF0 (Pro-cathepsin H): located in, ISS

amino acid transport complex (cellular component, GO:1990184)
- SLC7A5 (Large neutral amino acids transporter small subunit 1): part of, ISS

anchoring junction (cellular component, GO:0070161)
- MIP (Lens fiber major intrinsic protein): located in, ISS
- SLC3A2 (Amino acid transporter heavy chain SLC3A2): located in, ISS
- KCND2: located in, ISS
- GJA1 (Gap junction alpha-1 protein): located in, ISS
- CTNNA1 (Catenin alpha-1): located in, ISS

angiogenin-PRI complex (cellular component, GO:0032311)
- ANG (Angiogenin): part of, ISS

apical part of cell (cellular component, GO:0045177)
- C5AR1 (C5a anaphylatoxin chemotactic receptor 1): located in, ISS
- DPEP1 (Dipeptidase): located in, ISS

apical plasma membrane (cellular component, GO:0016324)
- AQP2 (Aquaporin-2): located in, ISS
- SLC6A8 (Sodium- and chloride-dependent creatine transporter 1): located in, ISS
- SLC22A1 (Solute carrier family 22 member 1): located in, ISS
- ABCB11 (Bile salt export pump): located in, ISS
- ATP4B (Potassium-transporting ATPase subunit beta): located in, ISS
- KCNQ1 (Potassium voltage-gated channel subfamily KQT member 1): located in, ISS
- SLC12A1 (Solute carrier family 12 member 1): located in, ISS
- PODXL (Podocalyxin): located in, ISS
- CD34 (CD34 molecule): located in, ISS
- FXYD1: located in, ISS
- SLC4A9 (Anion exchange protein 4): located in, EXP PMID:11102437
- SLC9A3 (Sodium/hydrogen exchanger 3): located in, EXP PMID:15888551; located in, ISS
- SLC47A2 (Multidrug and toxin extrusion protein 2): located in, ISS
- SLC15A2 (Solute carrier family 15 member 2): located in, ISS
- SLC22A2 (Solute carrier family 22 member 2): located in, ISS
- DPEP1: located in, ISS
- ATP1B1 (Sodium/potassium-transporting ATPase subunit beta-1): located in, ISS
- LCT (Lactase/phlorizin hydrolase): located in, EXP PMID:1388157
- SLC34A1 (Sodium-dependent phosphate transport protein 2A): located in, ISS
- Trpv5 (Transient receptor potential cation channel subfamily V member 5): located in, IDA PMID:10085067
- SLC17A1 (Sodium-dependent phosphate transport protein 1): located in, ISS
- SLC9A2 (Sodium/hydrogen exchanger 2): located in, IDA PMID:7685025; located in, EXP PMID:8772498
- ATP1B3 (Sodium/potassium-transporting ATPase subunit beta-3): located in, ISS
- SLC3A2: located in, ISS
- SLC47A1 (Multidrug and toxin extrusion protein 1): located in, ISS
- PLB1 (Phospholipase B1, membrane-associated): located in, ISS
- SLC22A7 (Solute carrier family 22 member 7): located in, ISS
- SLC7A9 (b(0,+)-type amino acid transporter 1): located in, ISS
- PTPRO (Receptor-type tyrosine-protein phosphatase O): located in, ISS
- SLC5A11 (Sodium/myo-inositol cotransporter 2): located in, ISS
- ATP12A (Potassium-transporting ATPase alpha chain 2): located in, ISS
- EZR: located in, ISS
- SLC2A5 (Solute carrier family 2, facilitated glucose transporter member 5): located in, ISS
- GJA1: located in, ISS
- CFTR (Cystic fibrosis transmembrane conductance regulator): located in, ISS
- SLC14A2 (Urea transporter 2): located in, ISS
- KCNE2 (Potassium voltage-gated channel subfamily E member 2): located in, ISS
- KCNE1 (Potassium voltage-gated channel subfamily E member 1): located in, ISS
- KCNK1 (Potassium channel subfamily K member 1): located in, ISS
- SLC15A1 (Solute carrier family 15 member 1): located in, ISS
- SLC5A1 (Sodium/glucose cotransporter 1): located in, ISS
- RHCG (Ammonium transporter Rh type C): located in, ISS
- HYAL2 (Hyaluronidase): located in, ISS
- SCNN1A: is active in, ISS; located in, ISS
- SLC7A5: located in, ISS
- SLC5A6 (Sodium-dependent multivitamin transporter): located in, ISS
- SLC5A10 (Sodium/mannose cotransporter SLC5A10): located in, ISS
- Q28613 (Receptor-type tyrosine-protein phosphatase O): located in, ISS
- SLC5A2 (Sodium/glucose cotransporter 2): located in, ISS
- SCNN1G (Epithelial sodium channel subunit gamma): located in, ISS
- ANXA1 (Annexin A1): located in, ISS
- SLC28A1 (Sodium/nucleoside cotransporter 1): located in, ISS
- CTSK (Cathepsin K): located in, ISS
- SLC26A7 (Anion exchange transporter): located in, ISS
- SLC4A2 (Anion exchange protein 2): located in, ISS
- SCNN1B (Epithelial sodium channel subunit beta): located in, ISS
- SLC13A2 (Solute carrier family 13 member 2): located in, ISS
- ABCC2 (ATP-binding cassette sub-family C member 2): located in, ISS
- SLC1A1 (Excitatory amino acid transporter 3): located in, ISS

apicolateral plasma membrane (cellular component, GO:0016327)
- CXADR: located in, ISS

aryl hydrocarbon receptor complex (cellular component, GO:0034751)
- HSP90AB1 (Heat shock protein HSP 90-beta): part of, ISS

autolysosome (cellular component, GO:0044754)
- FTL (Ferritin light chain): located in, ISS

autophagosome (cellular component, GO:0005776)
- GABARAP: located in, ISS

axon (cellular component, GO:0030424)
- ALCAM: located in, ISS
- KCNB1 (Potassium voltage-gated channel subfamily B member 1): located in, ISS
- Q6T7C3 (Transforming growth factor beta): located in, ISS
- MME (Neprilysin): located in, ISS
- ALDH1A1 (Aldehyde dehydrogenase 1A1): located in, ISS
- KCNA2 (Potassium voltage-gated channel subfamily A member 2): located in, ISS

axon terminus (cellular component, GO:0043679)
- KCNA2: located in, ISS
- SCN9A (Sodium channel protein type 9 subunit alpha): located in, ISS

axonal growth cone (cellular component, GO:0044295)
- FKBP4 (Peptidyl-prolyl cis-trans isomerase FKBP4): located in, ISS

axoneme (cellular component, GO:0005930)
- GABARAP: located in, ISS

basal plasma membrane (cellular component, GO:0009925)
- SLC22A1: located in, ISS
- CD34: located in, ISS
- SLC22A2: located in, ISS
- SLC22A7: located in, ISS
- SLC22A6 (Major facilitator superfamily (MFS) profile domain-containing protein): located in, ISS

basement membrane (cellular component, GO:0005604)
- ANG: located in, ISS

basolateral plasma membrane (cellular component, GO:0016323)
- AQP2: located in, ISS
- SLC22A1: located in, ISS
- SLC6A12 (Sodium- and chloride-dependent betaine transporter): located in, ISS
- ABCB11: NOT located in, ISS
- KCNQ1: located in, ISS
- SLC4A4 (Electrogenic sodium bicarbonate cotransporter 1): located in, ISS
- CLCNKA (Chloride channel protein ClC-Ka): located in, ISS
- SLC4A9: located in, ISS
- CLCNKB (Chloride channel protein ClC-Kb): located in, ISS
- RHBG (Ammonium transporter Rh type B): located in, ISS
- SCTR (Secretin receptor): located in, ISS
- SLC7A8 (Large neutral amino acids transporter small subunit 2): located in, ISS
- C5AR1: located in, ISS
- SLC22A2: located in, ISS
- ATP1B3: located in, ISS
- SLC3A2: located in, ISS
- SLC22A7: located in, ISS
- SLC9A1 (Sodium/hydrogen exchanger 1): located in, IDA PMID:1712287
- BSG (Basigin): located in, ISS
- SLC22A6: located in, ISS
- ATP1A1 (Sodium/potassium-transporting ATPase subunit alpha-1): located in, ISS
- EZR: located in, ISS
- DIO1 (Type I iodothyronine deiodinase): located in, ISS
- ATP2B1 (Plasma membrane calcium-transporting ATPase 1): located in, ISS
- SLC14A2: located in, ISS
- CLCN2 (Chloride channel protein 2): located in, ISS
- ANXA1: located in, EXP PMID:8967522
- CXADR: located in, ISS
- NOD2 (Nucleotide-binding oligomerization domain-containing protein 2): located in, ISS
- SLC26A7: located in, ISS
- SLC4A2: located in, ISS
- MLC1 (Modulator of VRAC current 1): located in, ISS

bicellular tight junction (cellular component, GO:0005923)
- MAGI2 (Membrane-associated guanylate kinase, WW and PDZ domain-containing protein 2): located in, ISS
- AOC1 (Amine oxidase): located in, ISS
- ACTN1 (F-actin cross-linking protein): located in, ISS
- CXADR: located in, ISS

brush border (cellular component, GO:0005903)
- SLC9A3: located in, IDA PMID:19088451
- MME: located in, ISS
- MYO1B (Unconventional myosin-Ib): located in, ISS

brush border membrane (cellular component, GO:0031526)
- SLC9A3: located in, IDA PMID:28495796; located in, ISS
- SLC9A2: located in, IDA PMID:9612213
- SLC7A9: located in, ISS
- SI (Sucrase-isomaltase, intestinal): located in, IDA PMID:3755079
- PDZK1 (Na(+)/H(+) exchange regulatory cofactor NHE-RF3): located in, ISS

calcineurin complex (cellular component, GO:0005955)
- Q8HZM9 (Serine/threonine-protein phosphatase): part of, ISS
- PPP3CB (Serine/threonine-protein phosphatase): part of, ISS

caveola (cellular component, GO:0005901)
- FXYD1: located in, ISS
- CAV1 (Caveolin-1): located in, ISS
- KCND2: located in, ISS
- CLN3 (Battenin): located in, ISS
- CAV2 (Caveolin-2): located in, ISS PMID:15703204
- MLC1: located in, ISS

cell body (cellular component, GO:0044297)
- ACTA1: located in, ISS (part of mesenchymal stem cell)
- ACTC1 (Actin alpha cardiac muscle 1): located in, ISS (part of mesenchymal stem cell)
- ACTA2 (Actin alpha 2, smooth muscle): located in, ISS (part of mesenchymal stem cell)
- ACTG2 (Actin gamma 2, smooth muscle): located in, ISS (part of mesenchymal stem cell)
- DPYSL3 (Amidohydrolase-related domain-containing protein): located in, ISS
- CXADR: located in, ISS

cell junction (cellular component, GO:0030054)
- GJA1: located in, ISS

cell leading edge (cellular component, GO:0031252)
- ACTN1: located in, ISS

cell periphery (cellular component, GO:0071944)
- Q2TIL1 (C1q domain-containing protein): located in, ISS
- NHERF1 (Na(+)/H(+) exchange regulatory cofactor NHE-RF1): located in, ISS
- Q2LDA4 (C1q domain-containing protein): located in, ISS
- MYO1B: located in, ISS
- PRKCE: located in, ISS

cell surface (cellular component, GO:0009986)
- CD63 (CD63 antigen): located in, ISS
- ABCB11: located in, ISS
- Q2TIL1: located in, ISS
- SULF1 (Arylsulfatase): located in, ISS
- Q2LDA4: located in, ISS
- SLC9A3: located in, IDA PMID:19088451
- HPN (Serine protease hepsin): located in, ISS
- RAMP2 (Receptor activity-modifying protein 2): located in, ISS
- C3 (Complement C3 alpha chain): located in, ISS
- APP: located in, ISS
- F3 (Tissue factor): located in, ISS
- FGB (Fibrinogen beta chain): located in, ISS
- CACNA1B (Voltage-dependent N-type calcium channel subunit alpha-1B): located in, IDA PMID:16049174
- VEGFA (Vascular permeability factor): located in, ISS
- BMP2 (Bone morphogenetic protein 2): located in, ISS
- LDLR: located in, ISS
- CALR (Calreticulin): located in, ISS
- ADRA2B (Alpha-2B adrenergic receptor): located in, ISS
- PDGFA (Platelet-derived growth factor subunit A): located in, ISS

cell-cell contact zone (cellular component, GO:0044291)
- FLCN (Folliculin): colocalizes with, ISS
- PKP4 (Plakophilin 4): colocalizes with, ISS

cell-cell junction (cellular component, GO:0005911)
- PRKCZ (Protein kinase C zeta type): located in, ISS
- PKP4: located in, ISS
- AHI1: located in, ISS
- HPN: located in, ISS (part of spiral ganglion neuron)

cellular_component (cellular component, GO:0005575)
- DBI (Acyl-CoA-binding protein): is active in, ND

centriole (cellular component, GO:0005814)
- AHI1: located in, ISS

centrosome (cellular component, GO:0005813)
- AHI1: located in, ISS
- TP53 (Cellular tumor antigen p53): located in, ISS
- RAB11A: located in, ISS
- ATP6V1D (V-type proton ATPase subunit D): colocalizes with, ISS
- AKAP9: located in, ISS

chaperonin-containing T-complex (cellular component, GO:0005832)
- CCT6 (T-complex protein 1 subunit zeta): part of, ISS

chromatin (cellular component, GO:0000785)
- HNRNPK (Heterogeneous nuclear ribonucleoprotein K): located in, ISS
- HMGB1 (High mobility group protein B1): located in, ISS
- LOC100358571 (High mobility group protein B2): located in, ISS
- AR (Androgen receptor): located in, ISS
- PPP2CA: is active in, ISS
- HLTF (DNA-dependent ATPase/E3 ubiquitin-protein ligase HLTF): is active in, ISS

chromosome (cellular component, GO:0005694)
- SAMD1 (Atherin): located in, ISS
- H1-4 (Histone H1.4): located in, ISS
- RAD51 (DNA repair protein RAD51 homolog 1): located in, ISS
- DYNLL1 (Dynein light chain 1, cytoplasmic): located in, ISS
- NR3C1 (Glucocorticoid receptor): located in, ISS
- P02251 (Histone H1.3): located in, ISS
- PPP2CA: located in, ISS

chromosome, centromeric region (cellular component, GO:0000775)
- PPP2R5C (Serine/threonine-protein phosphatase 2A 56 kDa regulatory subunit gamma isoform): located in, ISS

ciliary basal body (cellular component, GO:0036064)
- CSNK1A1 (Casein kinase I isoform alpha): located in, ISS
- AHI1: located in, ISS

ciliary membrane (cellular component, GO:0060170)
- SCNN1A: located in, ISS

cilium (cellular component, GO:0005929)
- AHI1: located in, ISS
- ADCY5 (Adenylate cyclase type 5): located in, ISS
- ATP6V1D: colocalizes with, ISS

classical-complement-pathway C3/C5 convertase complex (cellular component, GO:0005601)
- C3: part of, ISS

clathrin-coated vesicle (cellular component, GO:0030136)
- MLC1: NOT located in, ISS

cleavage furrow (cellular component, GO:0032154)
- MYLK (Myosin light chain kinase, smooth muscle): located in, ISS
- RAB11A: located in, ISS

connexin complex (cellular component, GO:0005922)
- GJA1: part of, ISS

cortical actin cytoskeleton (cellular component, GO:0030864)
- SLC2A1 (Solute carrier family 2, facilitated glucose transporter member 1): located in, ISS

cortical granule (cellular component, GO:0060473)
- CALR: located in, ISS

cytolytic granule (cellular component, GO:0044194)
- CALR: located in, ISS
